Microglia 1 Lavin Et Al. 2014
Homo sapiens, Enrichr library MAGNET 2023

Set type: genes differentially expressed in disease samples or models against controls
Resource: https://magnet-winterlab.herokuapp.com/

Genes (537):
EGR1 PLXDC1 RHOH TMEM185B FMNL3 GLT8D1 SEMA4D ABHD6 KLHL18 GNS B3GALNT1 BMF PCDHGA3 P2RY6 ABCA9 SYT11 PTPRO RDH14 CLDND1 BMP2K ZFAND5 TM2D3 GCNT1 MFNG TPST2
MFSD11 GPR84 RTN1 PMEPA1 REXO1 ELK3 SNAPC2 LYL1 YWHAH PLAU ST6GALNAC4 MAP2K1 ABCD3 CD151 TXNDC15 CCNG2 CSF1 ERP29 CAMLG ARHGAP25 PPT1 HPS4 MAML2 SMPD1 RNF130
MFHAS1 DDX3X GOLM1 DERL2 KCNIP3 G6PC3 LRRC3 ERF OTUB1 TMEM135 SLC35H1 MAN1A2 YTHDF2 ALG3 INO80E KCNK6 CD33 IER5 DTX4 SLC7A8 SRPRB CCNI DUSP7 PDE3B GP9
EIF1 ERGIC3 GPR183 CALR HK2 CHSY1 PCDHGB6 ABI3 LDHB N4BP1 YIPF5 PCDHGB7 SMAD7 CD164 OXCT1 TMED7 PROS1 ZFHX3 CCDC107 PCDHGA9 GDI2 ZNF260 YIPF4 TMEM63A IRF3
MAT2A GORASP2 SCOC SH2B2 SIPA1L2 RBM26 EDEM2 ATAD1 RAP1GDS1 SLC2A1 SCAMP3 CTC1 DNAJB9 SPARC SLC12A2 RPS6KA1 SKI TTC1 FUCA2 TRIM47 ATP6V0A1 CST3 SESN1 TMEM101 CTSF
COPS4 SPPL3 PCDHGA1 ATF4 PIP4K2A ACER3 TMEM119 CDK5R1 TMEM175 RAB3IL1 GNG10 RGS10 SGCE ANXA3 FAM167B USP10 ST3GAL2 TTC3 MSRB2 IL21R NOS1AP KCNK12 PICALM ADRB2 PCDHGA4
ECSCR F11R IL6ST ARMC5 NUMA1 GPR34 VEGFB RHOG CTTNBP2NL ARSB MAD2L1BP TSPYL1 GPR160 BLNK PPP2R2A RTN4RL1 CD276 HEXB RAB6B RASAL3 ACVR2B LAT2 CRYBA4 JAGN1 JUN
ITGAV PAG1 SCAMP2 CNOT8 WSB1 PTTG1IP NPNT SNN IRF9 GALNT10 SALL3 OPHN1 ERLEC1 TNFRSF1B SRGAP2 LEPROTL1 KDM2B LBX2 LPCAT2 RGS19 GGTA1 THRSP ABHD12 SOX4 B4GALT4
PCDHGA10 MEF2A KLK8 GPAA1 PCDHGC3 TPCN1 TAGAP GTF2H2 ATP6AP2 DNLZ CHST7 CCL4 CFH SLC38A12 IL4R STARD5 PPP1R9A OAF ORAI1 CRYBB1 ST6GAL1 ADNP ASAH1 NUAK1 UBE2J1
HIVEP3 KBTBD2 BID DYNC1I2 SLC1A3 CYFIP1 COMMD8 RIN2 CXXC5 TGFBR2 IFNGR2 SCAMP1 LY86 ATP6V0A2 DENND4C BCDIN3D STARD3 SPATA13 LPAR5 CTSZ CD34 MAN1C1 LAPTM4B PLCL2 LAIR1
PACSIN2 MBOAT7 ALG5 ARHGAP27 PAPSS1 SUSD3 MPI SLC16A6 FIZ1 SNX6 RDX P2RY13 TIPE2 RNASE4 MLPH MFAP3 CX3CR1 SPSB1 TSPAN3 ZFP36L1 PAQR7 SLC38A7 RNF139 TACC1 CARD6
CCR5 MATK GATC FRMD4A RILPL1 PTP4A3 GEM PHYHD1 CEBPD PCDHGC5 PWWP2A FOXN3 CD180 KIF21B PRPSAP2 CLPTM1 INPP5D CCL3 ABCA1 GPR146 LMF1 PTPRA ARL8B CSAD FCHSD2
VHL ITGB3 OSBPL11 HS1BP3 SERINC1 COL27A1 SLC46A3 TGFB1 SFT2D2 SLC16A3 NCF1 CASP8 GNA15 CMTM7 ANG SP1 SYNGR2 IL4I1 ZFPM1 SLCO2B1 YKT6 ST3GAL6 TUBB2A TIGD2 B3GALT4
GAB1 UBE2H SUPT7L NAV3 EPC2 GAL3ST4 HSPB1 TNFAIP1 ARAP3 AKIRIN2 CLSTN1 CEBPA MTUS1 CD68 AKR1B10 STAU1 P2RY12 IL13RA1 PCDHGA12 CSF3R PCDHGA11 TGFBR1 BTG2 MAST3 DCAKD
PPFIA4 TAPBP IL10RB SERPINF1 BTBD6 SRD5A3 IFNGR1 PLSCR3 CCDC134 EVI2A RGS2 PNRC2 CLN5 BHLHE41 NAA35 B4GALT3 FLI1 SERINC3 TIFA HAVCR2 PCDHGB5 DUSP6 TSPAN14 TSC22D4 RTN4
SYNGR1 CMTM6 SLC9A9 MEF2C CYB561D1 RASGRP3 SALL1 PLXNA4 OLFML3 NEK6 LHFPL2 NPTN FAM3A NDST2 SEL1L LGMN CTSL ARL4C STRADA C3AR1 PCDHGB4 PCDHGA7 SCAMP5 HPGDS KLHDC8B
MGAT4A RAB11A TSPAN7 MED22 SYPL1 CLASP2 HSPB3 CNPY3 DOCK10 NUDT16L1 MKNK1 CD14 CD63 SLC10A3 UNC45A RHOB NRIP1 HSPA5 CALM2 ABHD15 FBRSL1 FAM110A IL16 ARHGAP5 PDIA3
ZBTB45 SLC24A3 PCDHGA8 BICD2 RUNX1 EXTL3 ETV5 TMEM204 HERPUD1 SLC29A3 PRKAB1 KCTD12 BSG LPXN GGT5 PFKFB3 TCF4 SLC35B2 BCL2L1 PCDHGA6 APOM RCSD1 SLC39A4 ARID3B IFFO1
NDFIP1 TLR7 SGPL1 SLC16A13 STX7 BIN1 SFT2D1 ADAM10 MALAT1 MCFD2 PCDHGB1 SELPLG PCDHGA2 SLC46A1 TWF2 DAGLB FSCN1 TMEM59 PELI1 TMEM100 ENDOD1 NCKAP5L CYTH4 ENTPD1 CGRRF1
CD81 STX5 SMAP2 IL10RA PCDHGA5 PCDHGB2 SLC2A5 USP2 SERPINE2 ARHGEF40 NUDT7 DDAH2 AGA ITPRIPL1 CNOT2 SUN2 TM9SF2 CAPN3 ARHGAP22 MID1IP1 PAK1 RNF13 TSPAN18 SIPA1 LMO2
CAMK2N1 PIK3CD MGRN1 DCBLD2 LRRC8A TANC2 NFE2L2 SPNS3 MED7 RNF215 CABLES1 ZMPSTE24 ASB10 TLR9 LEMD2 CMTM8 ARVCF WASF2 WHRN GIT2 TNFRSF21 LPCAT3 SLC12A9 DAGLA UPK1B
RPTOR MGAT1 PDGFB EEIG2 PIK3CG GALNT1 SLC35B1 LPAR6 KCNK13 TMUB2 TMEM147 ADORA3
